Non-ST-segment elevation myocardial infarction (NSTEMI)
Homo sapiens, DisGeNET, all sources

UMLS: C4700045
Class: Disease or Syndrome

Score below 0.1, mostly text-mined (18):
ACE AGT AVP CD28 FUS GCG LDLR LEPR NUCB2 SERPINA5 PTX3 REN PLA2G7 RAPGEF5 GNLY P2RY12 PCSK9 ENHO
